# NKX2-5 (NK2 homeobox 5)

Organism: Homo sapiens
Source: ChEA3 tissue library, osteoblast
Content: genes co-expressed with the factor in samples of this tissue

Co-expressed genes (300):
HES6, NUP62CL, XAGE1B, COCH, PYDC1, TNNI3, CYP4F2, MSLNL, CCNA1, EMC3-AS1, CLEC2A, SHISA8, TMEM52, HHATL, PAX2, TMSB15A, FOXO1B, TMSB15B, GZMA, C2orf78, GNGT2, ITGA2B, IGDCC3, KRT18P27, HMGB2,
LRR1, MAFA, ARHGDIG, CENPA, OIP5, TROAP, NSMCE4A, DEPDC7, FAM184A, EID2B, MYT1, GNA15, KANK3, NUF2, ZSCAN16, TUBA5P, ADAM11, ATP23, AC131097.4, GKAP1, CRYBG2, RP11-345F18.1, CTSV, ECSCR, CENPN,
RXRG, NEK2, NT5C3B, BEX2, LIPT2, LRRC61, RBP7, RHOV, CYSRT1, PBK, RCSD1, MND1, CENPW, TUBA3C, GPR19, CKS2, RUMY2, NEURL3, CHRNA5, SAC3D1, DHDH, CCM2L, MS4A12, CENPQ, MESP1,
CXCL11, LMOD3, RLN2, PET117, NUP37, MAGOH, TMEM160, LRRC26, KRT222, RPA3, AGR2, CENPH, SURF2, CENPU, MED30, MAD2L1, HMSD, POLR1H, COQ10A, LCE1C, RAMP2, ANKRD18B, NEUROG2, TOMM5, TNNT1,
SCN10A, XPA, CCL11, PDYN, SPA17, RP13-726E6.2, H2BC9, CT55, QRFPR, LSM6, ITGB3BP, C19orf81, RPS2P46, RP11-244H18.4, HAUS1, LIPE, LGALS4, THYN1, RP11-206P5.2, CALML4, ARHGEF39, PI3, RP11-452G18.2, GMNN, ZNHIT3,
S100A2, TPRKB, CCDC63, TREM2, C9orf40, SYCE1L, PXMP2, ATP5MC1P4, RBMX2, GOLM2P1, APOC3, CATSPER1, BIK, LHX3, ABHD17AP3, PHOX2A, ACYP1, RP11-203M5.6, RPP30, TIGD3, CHAC2, HBQ1, BCCIP, TCEAL5, SSX2,
TRIM43B, PPIH, PCLAF, DIPK1B, PGP, SPINK2, RTF1, CLPSL1, UBE2T, LSM5, AC090498.1, MRPS22, TMEM256, GPR87, H2AZ1, TNFSF10, SIVA1, ANAPC10, IQCC, CTSH, RHEBL1, CKLF, BATF3, RPS15A, AC007325.4,
TRIM7, EXOSC3, ITGAE, ADGRE1, MSMB, CHRNB1, CDKN3, RPL39L, BUB3, KLRC3, RPS24, MAGOHB, SGO1, LAGE3, UQCRFS1, REM2, RPL36A, PSMA4, TZMP1, ENY2, CENPV, LCE1E, CTB-25J19.1, RP11-83J16.1, RP11-613M5.2,
CHCHD1, PTTG1, RPL30, RNASEH2C, EIF3M, RP9, NUP35, OTOP2, SS18L2, NDUFA2, RPS17, OR2W6P, ENDOG, HBA1, SUMO2, HINT2, ANKRD39, AC073135.3, IFI27L1, UQCR10, ETNPPL, SDHAF3, ZNF138, KCNJ11, AC138517.5,
S100A8, CFAP119, RANGRF, LAMTOR4, DCXR, SLC2A4, ZBBX, CETN3, DDT, MRPL16, POLR3K, COA6, ENHO, PRAP1, MED6, RPS23, KATNA1, COA1, RP11-380D15.2, RP11-169D4.3, NDUFB11, DYNLT2B, MAIP1, RPL31, MAD2L2,
PTRH2, DEFB4B, RP11-417L14.1, CRYBA1, GON7, PMAIP1, SARNP, SIGLEC22P, AC007969.5, WFDC2, PARD6A, MRPL40, MRPL27, BOLA2B, RP11-10G12.1, RPL41, INSM2, S100A3, RPL32, SNRPC, OLFM3, PSMB1, IL22RA2, CWC15, MXD3,
RPL26L1, SNRPE, MACROD1, SNRPG, LYAR, SMDT1, FAM216A, H3C8, MRPL47, NDUFB3, GUCA2B, RBX1, RPP21, RP11-98P2.1, MRPL13, MRPS31, COPS9, GLS2, NAA38, MLIP, KRT18P50, PTRHD1, CACNA2D4, RPIA, DEFT1P
